Interleukin-12 signaling
Homo sapiens, Harmonizome dataset Reactome Pathways 2024

Link: https://reactome.org/PathwayBrowser/#/R-HSA-9020591
Set type: pathway
Association: protein-pathway associations from curated pathways
Measurement: association by literature curation

Genes (46):
PSME2, IL10, MTAP, TALDO1, AIP, ARF1, MIF, TYK2, SOD2, ANXA2, TCP1, CAPZA1, PDCD4, JAK1, GSTA2, STAT4, GSTO1, MSN, CFL1, PPIA, RALA, LMNB1, LCP1, JAK2, BOLA2,
SERPINB2, HNRNPDL, PITPNA, IL12A, IFNG, HSPA9, HNRNPA2B1, VAMP7, P4HB, CNN2, CA1, RPLP0, RAP1B, SOD1, CDC42, HNRNPF, SNRPA1, IL12B, PAK2, IL12RB1, IL12RB2
